cellular response to arsenite(3-)
Macaca mulatta, Gene Ontology annotations

Any process that results in a change in state or activity of a cell (in terms of movement, secretion, enzyme production, gene expression, etc.) as a result of an arsenite(3-) stimulus.

Identifier: GO:1903841
Parent terms: is a cellular response to arsenic-containing substance; is a cellular response to oxygen-containing compound; is a response to arsenite(3-)
Aspect: biological process
Evidence codes: IEA electronic annotation

Genes annotated directly (1):
- SLC38A2 (solute carrier family 38 member 2): involved in, IEA
